# protein K48-linked ubiquitination

Organism: Xenopus laevis
Source: Gene Ontology annotations
Aspect: biological process
Evidence codes: IEA electronic annotation; ISS sequence or structural similarity

A protein ubiquitination process in which a polymer of ubiquitin, formed by linkages between lysine residues at position 48 of the ubiquitin monomers, is added to a protein. K48-linked ubiquitination targets the substrate protein for degradation.

Genes annotated directly: acts upstream of or within, ISS (10):
- hace1.L (HECT domain and ankyrin repeat containing E3 ubiquitin protein ligase 1 L homeolog)
- rnf146.S (ring finger protein 146 S homeolog)
- rnf152.S (ring finger protein 152 S homeolog)
- anapc16.L (anaphase promoting complex subunit 16 L homeolog)
- rnf152.L (ring finger protein 152 L homeolog)
- rnf8.L (ring finger protein 8, E3 ubiquitin protein ligase L homeolog)
- znrf1.S (zinc and ring finger 1, E3 ubiquitin protein ligase S homeolog)
- rnf8.S (ring finger protein 8, E3 ubiquitin protein ligase S homeolog)
- anapc15.L (anaphase promoting complex subunit 15 L homeolog)
- spsb3.L (splA/ryanodine receptor domain and SOCS box containing 3 L homeolog)

Genes annotated directly: acts upstream of or within, IEA (6):
cul1.L cul1.S rbx1.L rbx1.S ube3a.L ube3a.S

Identifier: GO:0070936
Synonyms: protein K48-linked polyubiquitination
Parent terms: is a protein polyubiquitination
